Organism: Homo sapiens
Source: Probes & Drugs

Targets (4):
- KCNE1 (potassium voltage-gated channel subfamily E regulatory subunit 1): cellular pActivity 4.18
- KCNQ1 (potassium voltage-gated channel subfamily Q member 1): cellular pActivity 4.18
- KCNQ2 (potassium voltage-gated channel subfamily Q member 2): biochemical pActivity 5.08
- KCNQ3 (potassium voltage-gated channel subfamily Q member 3): cellular pActivity 6.01

Compound: ztz240
